# E2F2

Organism: Homo sapiens
Source: Enrichr library Transcription Factor PPIs
Set type: proteins that physically interact with the named protein or belong to its complex

Genes (30):
RPS3 MED15 FHL2 YY1 GIT2 KMT5A RBL1 RNF144A ELAVL1 ARID3A GNB5 SPIB RB1 TFDP2 SP1 ATAD2 CSK GATA1 BRD2 MCPH1 BCAR1 TFDP1 RPS24 CDK3 RPS2
HEPH CAT RPS3A CEBPA RYBP
